Organism: Xenopus tropicalis
Source: Alliance of Genome Resources disease annotations
Evidence codes: IEA electronic annotation

Associated genes (3):
- gad1 (glutamate decarboxylase 1): implicated via orthology, IEA based on unc-25 (Cel)
- gad2 (glutamate decarboxylase 2): implicated via orthology, IEA based on unc-25 (Cel)
- gad1.2 (glutamate decarboxylase 1 (brain, 67kDa), gene 2): implicated via orthology, IEA based on unc-25 (Cel)

Further genes annotated to more specific terms (11):
add1, add2, add3, ap4b1, ap4e1, ap4m1, ap4s1, hpdl, kank1, sec31a, wdr45b

Disease: spastic cerebral palsy
A cerebral palsy that is caused by damage in the outer layer of the brain, the cerebral cortex, which results in increased tone, or tension, in a muscle causing abnormal movements.
Identifier: DOID:0050669
Synonyms: spastic cerebral palsies
Parent terms: is a cerebral palsy
Child terms with annotated genes: spastic quadriplegic cerebral palsy (11)
